Organism: Danio rerio
Source: Alliance of Genome Resources disease annotations
Evidence codes: IEA electronic annotation

Associated genes (2):
- saga (S-antigen; retina and pineal gland (arrestin) a): implicated via orthology, IEA based on SAG (Hsa)
- sagb (S-antigen; retina and pineal gland (arrestin) b): implicated via orthology, IEA based on SAG (Hsa)

Disease: Oguchi disease-1
A congenital stationary night blindness characterized by congenital static night blindness, a golden or gray-white discoloration of the fundus that disappears in the dark-adapted state and typically normal function of all other visual functions that has material basis in homozygous or compound heterozygous mutation in the SAG gene on chromosome 2q37.
Identifier: DOID:0110712
Synonyms: congenital stationary night blindness Oguchi type 1; CSNBO1
Parent terms: is a congenital stationary night blindness; is a autosomal recessive disease
